Disease: Guttmacher syndrome
Species: Homo sapiens
Database: Orphanet rare diseases and associated genes
Description: Guttmacher syndrome is an extremely rare syndrome characterized by hypoplastic thumbs and halluces, 5th finger clinobrachydactyly, postaxial polydactyly of the hands, short or uniphalangeal 2nd toes with absent nails and hypospadias.
Identifier: ORPHA:2957
Parent terms: is a Syndrome with limb duplication, polydactyly, syndactyly, and/or hyperphalangy; is a Syndromic urogenital tract malformation

Associated genes (1):
- HOXA13 (homeobox A13): disease-causing germline mutation(s), PMID:11968094
